GO term: neural plate axis specification
Species: Mus musculus
Database: Gene Ontology annotations
Description: The pattern specification process in which the axes of the nervous system are established.
Identifier: GO:0021997
Parent terms: is a embryonic axis specification; part of neural plate development; part of neural plate pattern specification
Aspect: biological process
Evidence codes: IMP mutant phenotype

Genes annotated directly (2):
- Ptch1 (patched 1): involved in, IMP PMID:11517919
- C2cd3 (C2 calcium-dependent domain containing 3): acts upstream of or within, IMP PMID:19004860
